# Metaphyseal irregularity

Organism: Homo sapiens
Source: DisGeNET, all sources
Class: Finding

Score 0.1 to 0.3 (34):
- ACP5 (acid phosphatase 5, tartrate resistant)
- ARSB (arylsulfatase B)
- NKX3-2 (NK3 homeobox 2)
- BGN (biglycan)
- CASR (calcium sensing receptor)
- CLCN5 (Cl-/H+ antiporter 5)
- COL2A1 (collagen type II alpha 1 chain)
- CYP27B1 (cytochrome P450 family 27 subfamily B member 1)
- FGFR3 (fibroblast growth factor receptor 3)
- FN1 (fibronectin 1)
- GPX4 (glutathione peroxidase 4)
- KIF22 (kinesin family member 22)
- MATN3 (matrilin 3)
- MMP9 (matrix metallopeptidase 9)
- TONSL (tonsoku like, DNA repair protein)
- PCYT1A (phosphate cytidylyltransferase 1A, choline)
- PHEX (phosphate regulating endopeptidase X-linked)
- PTH1R (parathyroid hormone 1 receptor)
- PEX5 (peroxisomal biogenesis factor 5)
- RMRP (RNA component of mitochondrial RNA processing endoribonuclease)
- VDR (vitamin D receptor)
- LPIN2 (lipin 2)
- SLC35D1 (solute carrier family 35 member D1)
- EXOC6B (exocyst complex component 6B)
- SIK3 (SIK family kinase 3)
- SLC17A5 (solute carrier family 17 member 5)
- NANS (N-acetylneuraminate synthase)
- DYM (dymeclin)
- IARS2 (isoleucyl-tRNA synthetase 2, mitochondrial)
- DDRGK1 (DDRGK domain containing 1)
- EFL1 (elongation factor like GTPase 1)
- RAB33B (RAB33B, member RAS oncogene family)
- CYP2R1 (cytochrome P450 family 2 subfamily R member 1)
- SLC34A3 (solute carrier family 34 member 3)

UMLS: C1838662
